# Cornelia de Lange syndrome 5

Organism: Homo sapiens
Source: Alliance of Genome Resources disease annotations
Evidence codes: IAGP association of genotype and phenotype; IEA electronic annotation

A Cornelia de Lange syndrome that has material basis in by mutation in the HDAC8 gene on chromosome Xq13.

Associated genes (1):
- HDAC8 (histone deacetylase 8): implicated, IAGP PMID:22889856; IAGP PMID:24403048; IAGP | implicated via orthology, IEA based on Hdac8 (Mmu)

Identifier: DOID:0080509
Synonyms: CDLS5; HDAC8-RELATED CONDITION
Parent terms: is a X-linked dominant disease; is a Cornelia de Lange syndrome
